# Pyrazolo[1,5-a]pyrimidine 4h

Organism: Homo sapiens
Source: Probes & Drugs

Targets (17):
- BMP4 (bone morphogenetic protein 4): biochemical pActivity 5.7
- EPHA2 (EPH receptor A2): biochemical pActivity 6.6
- FLT1 (fms related receptor tyrosine kinase 1): biochemical pActivity 6.68
- FLT3 (fms related receptor tyrosine kinase 3): biochemical pActivity 9.0
- FLT4 (fms related receptor tyrosine kinase 4): cellular pActivity 7.51
- KDR (kinase insert domain receptor): biochemical pActivity 7.6
- LCK (LCK proto-oncogene, Src family tyrosine kinase): biochemical pActivity 6.52
- MKNK1 (MAPK interacting serine/threonine kinase 1): biochemical pActivity 6.89
- PRKAA1 (protein kinase AMP-activated catalytic subunit alpha 1): biochemical pActivity 6.55
- PRKAA2 (protein kinase AMP-activated catalytic subunit alpha 2): biochemical pActivity 6.55
- PRKAB1 (protein kinase AMP-activated non-catalytic subunit beta 1): biochemical pActivity 6.55
- PRKAB2 (protein kinase AMP-activated non-catalytic subunit beta 2): biochemical pActivity 6.55
- PRKAG1 (protein kinase AMP-activated non-catalytic subunit gamma 1): biochemical pActivity 6.55
- PRKAG2 (protein kinase AMP-activated non-catalytic subunit gamma 2): biochemical pActivity 6.55
- PRKAG3 (protein kinase AMP-activated non-catalytic subunit gamma 3): biochemical pActivity 6.55
- RPS6KA1 (ribosomal protein S6 kinase A1): biochemical pActivity 5.68
- SRC (SRC proto-oncogene, non-receptor tyrosine kinase): biochemical pActivity 7.3
